# meiotic recombination checkpoint signaling

Organism: Rattus norvegicus
Source: Gene Ontology annotations
Aspect: biological process
Evidence codes: IBA biological aspect of ancestor; IEA electronic annotation; ISO sequence orthology; ISS sequence or structural similarity

A signaling process that contributes to a meiotic recombination checkpoint, that acts during late prophase I (pachytene) and prevents segregation of homologous chromosomes until recombination is completed, ensuring proper distribution of the genetic material to the gametes.

Genes annotated directly (4):
- Trip13 (thyroid hormone receptor interactor 13): involved in, IBA
- Hormad1 (HORMA domain containing 1): acts upstream of or within, ISO | involved in, ISS; IBA; IEA; ISO
- Rad1 (RAD1 checkpoint DNA exonuclease): involved in, IEA; ISO
- Hormad2 (HORMA domain containing 2): involved in, IBA

Identifier: GO:0051598
Synonyms: meiotic recombination checkpoint; pachytene checkpoint; signal transduction involved in meiotic recombination checkpoint
Parent terms: is a meiotic cell cycle checkpoint signaling; is a negative regulation of meiotic nuclear division
